# Sciatica

Organism: Homo sapiens
Source: Rat Genome Database disease ontology annotations
Evidence codes: ISO sequence orthology

A condition characterized by pain radiating from the back into the buttock and posterior/lateral aspects of the leg. Sciatica may be a manifestation of SCIATIC NEUROPATHY; RADICULOPATHY (involving the SPINAL NERVE ROOTS; L4, L5, S1, or S2, often associated with INTERVERTEBRAL DISK DISPLACEMENT); or lesions of the CAUDA EQUINA.

Genes annotated directly (2):
- BLOC1S2 (biogenesis of lysosomal organelles complex 1 subunit 2): ISO PMID:16176350
- TNFRSF1B (TNF receptor superfamily member 1B): treatment, ISO PMID:22425187

Identifier: DOID:9007194
Synonyms: Bilateral Sciatica; Bilateral Sciaticas; Sciatic Neuralgia; Sciatic Neuralgias
Parent terms: is a sciatic neuropathy; is a Neuralgia
